mitotic DNA replication maintenance of fidelity
Candida dubliniensis CD36, Gene Ontology annotations

Any maintenance of fidelity that is involved in mitotic cell cycle DNA replication.

Identifier: GO:1990505
Synonyms: maintenance of fidelity involved in mitotic cell cycle DNA replication; maintenance of fidelity involved in mitotic DNA replication
Parent terms: is a cell cycle DNA replication maintenance of fidelity; is a mitotic cell cycle process; part of mitotic DNA replication
Child terms with annotated genes: mitotic recombination-dependent replication fork processing (7)
Aspect: biological process
Evidence codes: IEA electronic annotation

Genes annotated directly (1):
- CD36_40520 (translocase): acts upstream of or within, IEA

Further genes annotated to more specific terms (7):
- RPN10 (proteasome regulatory particle base subunit)
- CD36_19720 (uncharacterized protein)
- PIF1 (DNA helicase)
- RAD51 (recombinase)
- SMT3 (SUMO family protein)
- CD36_84980 (DNA helicase)
- SGS1 (ATP-dependent DNA helicase)
